Organism: Mus musculus (genes given as human orthologs)
Source: Harmonizome dataset MPO Gene-Phenotype Associations
Set type: phenotype
Association: gene-phenotype associations from phenotyping studies of knockout mice
Measurement: association by various assays depending on phenotype

Genes (21):
- ACVR2B (activin A receptor type 2B)
- ANKS6 (ankyrin repeat and sterile alpha motif domain containing 6)
- ATMIN (ATM interactor)
- CCDC39 (coiled-coil domain 39 molecular ruler complex subunit)
- CFC1 (cryptic, EGF-CFC family member 1)
- CIROZ (ciliated left-right organizer protein containing ZP-N domains)
- CITED2 (Cbp/p300 interacting transactivator with ED-rich tail 2)
- DNAAF4 (dynein axonemal assembly factor 4)
- DNAH11 (dynein axonemal heavy chain 11)
- DNAH5 (dynein axonemal heavy chain 5)
- FOXJ1 (forkhead box J1)
- GDF1 (growth differentiation factor 1)
- INVS (inversin)
- MEGF8 (multiple EGF like domains 8)
- NEK8 (NIMA related kinase 8)
- NODAL (nodal growth differentiation factor)
- PITX2 (paired like homeodomain 2)
- PKD1L1 (polycystin 1 like 1, transient receptor potential channel interacting)
- PKD2 (polycystin 2, transient receptor potential cation channel)
- TBC1D32 (TBC1 domain family member 32)
- ZIC3 (Zic family zinc finger 3)

Gene list: right-sided isomerism
anomaly in the asymmetry of the visceral paired organs (e.g. lungs) such that organs on the left and right side have the morphology normally seen on the right side of the body; this may also be associated with absence of the spleen (Mammalian Phenotype Ontology, MP_0000508)
Link: http://www.informatics.jax.org/searches/Phat.cgi?id=MP:0000508
